# Spondyloepimetaphyseal dysplasia, PAPSS2 type ORPHA:93282

Organism: Homo sapiens
Source: Enrichr library Orphanet Augmented 2021
Set type: genes associated with a disease
Resource: http://www.orphadata.org/

Genes (101):
ACO1, ADAM9, ADM, ANXA2, ANXA5, AOX1, ARSJ, ASPH, ATP8B1, CAV1, CAV2, CAVIN1, CCN1, CCN2, CD151, CKAP4, COL12A1, COL4A1, CRIM1, CTSL, DAB2, DOCK1, EDN1, EFEMP1, EHD2,
EPAS1, EPHA2, EPS8, EVA1A, EXT1, FAM114A1, FKBP9, FNDC3B, FSTL1, FUCA2, GATA6, GNG12, GPX8, HTRA1, IL13RA1, ITGB1, ITGB5, ITPRIPL2, KDELR2, KDELR3, KITLG, LAMB2, LAMC1, LOX, LOXL2,
LURAP1L, MET, MMP1, MYO1B, MYO1C, MYO1E, MYOF, NECTIN2, NNMT, NRP1, NTN4, OSMR, P4HA2, PALLD, PAPSS2, PARVA, PDGFC, PLOD2, PLSCR4, PPIC, PRSS23, PTGR1, PXDC1, RAB13, RAPH1,
RND3, S100A10, S100A16, SDC4, SEPTIN10, SERPINE1, SGMS2, SH2D4A, SH3BP4, SNX7, SPSB1, SRPX, SRPX2, STARD13, SYDE1, TFPI2, TGFBI, TGM2, THBS1, TM4SF1, TNFRSF11B, TNS3, TPM1, UACA, VEGFC,
WLS
